# cytoplasmic part (part 3 of 3)

Organism: Homo sapiens
Source: Harmonizome dataset GO Cellular Component Annotations 2015
Set type: cellular component

Any constituent part of the cytoplasm, all of the contents of a cell excluding the plasma membrane and nucleus, but including other subcellular structures. (Gene Ontology, GO_0044444)

Genes, continued:
PPP6C, PPT1, PPT2, PPTC7, PQBP1, PRAF2, PRCP, PRDM2, PRDX1, PRDX2, PRDX3, PRDX4, PRDX5, PRDX6, PREB, PRELID1, PRELID2, PRELID3A, PRELID3B, PRELP, PREPL, PREX1, PRF1, PRG2, PRICKLE1,
PRIMPOL, PRKAA1, PRKAA2, PRKAB1, PRKAB2, PRKACA, PRKACB, PRKACG, PRKAG1, PRKAG2, PRKAG3, PRKAR1A, PRKAR1B, PRKAR2A, PRKAR2B, PRKCA, PRKCB, PRKCD, PRKCE, PRKCG, PRKCH, PRKCI, PRKCQ, PRKCSH, PRKCZ,
PRKD1, PRKD2, PRKDC, PRKG1, PRKG2, PRKN, PRKRA, PRLR, PRMT1, PRMT2, PRMT3, PRMT5, PRMT6, PRMT7, PRMT8, PRNP, PROC, PRODH, PRODH2, PROM1, PROM2, PRORP, PROS1, PROZ, PRPH,
PRPS1, PRR5L, PRRC1, PRSS12, PRSS16, PRSS35, PRSS50, PRSS55, PRSS56, PRTFDC1, PRTN3, PRXL2A, PRXL2B, PSAP, PSAPL1, PSAT1, PSD, PSD2, PSD3, PSD4, PSEN1, PSEN2, PSENEN, PSIP1, PSKH1,
PSMA1, PSMA2, PSMA3, PSMA4, PSMA5, PSMA6, PSMA7, PSMA8, PSMB1, PSMB10, PSMB11, PSMB2, PSMB3, PSMB4, PSMB5, PSMB6, PSMB7, PSMB8, PSMB9, PSMC1, PSMC2, PSMC3, PSMC4, PSMC5, PSMC6,
PSMD1, PSMD10, PSMD11, PSMD12, PSMD13, PSMD14, PSMD2, PSMD3, PSMD4, PSMD5, PSMD6, PSMD7, PSMD8, PSMD9, PSME1, PSME2, PSME3, PSME4, PSMF1, PSMG1, PSPH, PSRC1, PSTK, PSTPIP1, PSTPIP2,
PTCD1, PTCD2, PTCD3, PTCH1, PTDSS1, PTDSS2, PTEN, PTGDS, PTGES, PTGES2, PTGES3, PTGFRN, PTGIR, PTGIS, PTGR3, PTGS1, PTGS2, PTHLH, PTK2, PTK2B, PTN, PTOV1, PTP4A1, PTP4A2, PTP4A3,
PTPMT1, PTPN1, PTPN11, PTPN12, PTPN2, PTPN22, PTPN23, PTPN5, PTPN6, PTPN7, PTPRM, PTPRN2, PTPRR, PTRH1, PTRH2, PTS, PTTG1, PUF60, PUM1, PUM2, PUM3, PUS1, PWP1, PXDN, PXMP2,
PXMP4, PXN, PXT1, PXYLP1, PYCARD, PYCR1, PYDC1, PYGL, PYGM, PYURF, QARS, QDPR, QPCTL, QPRT, QRSL1, QSOX1, QTRT1, QTRT2, RAB10, RAB11A, RAB11B, RAB11FIP1, RAB11FIP2, RAB11FIP3, RAB11FIP4,
RAB11FIP5, RAB12, RAB13, RAB14, RAB15, RAB17, RAB18, RAB19, RAB1A, RAB1B, RAB20, RAB21, RAB22A, RAB23, RAB24, RAB25, RAB26, RAB27A, RAB27B, RAB29, RAB2A, RAB2B, RAB30, RAB31, RAB32,
RAB33A, RAB33B, RAB34, RAB35, RAB36, RAB37, RAB38, RAB39A, RAB39B, RAB3A, RAB3B, RAB3C, RAB3D, RAB3GAP1, RAB3IP, RAB40A, RAB40AL, RAB40B, RAB40C, RAB41, RAB42, RAB43, RAB4A, RAB4B, RAB5A,
RAB5B, RAB5C, RAB6A, RAB6B, RAB6C, RAB7A, RAB7B, RAB8A, RAB8B, RAB9A, RAB9B, RABAC1, RABEP1, RABEP2, RABEPK, RABGAP1, RABGAP1L, RABGEF1, RABGGTA, RABGGTB, RAC1, RAC2, RAC3, RACGAP1, RACK1,
RAD21, RAD51, RAD51C, RAET1G, RAF1, RAI1, RAI14, RALA, RALB, RALBP1, RALGDS, RAMP2, RAMP3, RAN, RANBP10, RANBP2, RANBP9, RANGAP1, RANGRF, RAP1A, RAP1B, RAP1GAP, RAP1GAP2, RAP1GDS1, RAP2A,
RAP2B, RAP2C, RAPGEF1, RAPGEF2, RAPGEF4, RAPGEF6, RAPSN, RARA, RARS1, RARS2, RASA1, RASA2, RASA4, RASA4B, RASAL1, RASD1, RASEF, RASGEF1B, RASGRF1, RASGRF2, RASGRP1, RASGRP2, RASGRP3, RASIP1, RASSF10,
RASSF9, RB1CC1, RBFA, RBFOX1, RBM3, RBM38, RBM4, RBM8A, RBP1, RBP2, RBP4, RBSN, RBX1, RC3H1, RC3H2, RCC1L, RCC2, RCE1, RCN1, RCN2, RCN3, RDH10, RDH11, RDH13, RDH14,
RDH16, RDH5, REEP1, REEP2, REEP3, REEP4, REEP6, REL, RELA, RELB, REP15, REPIN1, RER1, RERG, RESP18, REST, RET, RETREG1, RETSAT, REXO2, RFC1, RFC2, RFFL, RFK, RFNG,
RFT1, RFTN1, RGL1, RGL4, RGMA, RGMB, RGP1, RGS13, RGS19, RGS2, RGS20, RGS3, RGS4, RGS6, RGS7, RHBDD1, RHBDD2, RHBDF1, RHBDF2, RHBG, RHCG, RHEB, RHO, RHOA, RHOB,
RHOBTB1, RHOBTB2, RHOBTB3, RHOC, RHOD, RHOF, RHOG, RHOH, RHOJ, RHOQ, RHOT1, RHOT2, RHOU, RHOV, RHPN2, RIC1, RIC3, RIC8B, RICTOR, RIDA, RIGI, RILP, RILPL1, RILPL2, RIMS1,
RIN3, RINL, RINT1, RIOX2, RIPK1, RIPK2, RIPK3, RIPOR2, RITA1, RLBP1, RMC1, RMDN1, RMDN2, RMDN3, RMND1, RNASE2, RNASEH1, RNASEL, RNASET2, RND1, RND2, RND3, RNF103, RNF11, RNF115,
RNF121, RNF122, RNF128, RNF13, RNF133, RNF135, RNF139, RNF144A, RNF144B, RNF146, RNF152, RNF170, RNF175, RNF180, RNF185, RNF19B, RNF207, RNF24, RNF25, RNF32, RNF34, RNF41, RNF43, RNF5, RNPS1,
ROCK1, ROCK2, ROMO1, ROR2, RP1, RP2, RP9, RPE, RPE65, RPGR, RPGRIP1, RPGRIP1L, RPH3A, RPH3AL, RPIA, RPL10, RPL10A, RPL10L, RPL11, RPL12, RPL13, RPL13A, RPL14, RPL15, RPL18,
RPL18A, RPL19, RPL21, RPL22, RPL22L1, RPL23, RPL23A, RPL24, RPL26, RPL26L1, RPL27, RPL27A, RPL28, RPL29, RPL3, RPL30, RPL31, RPL32, RPL34, RPL35, RPL35A, RPL36, RPL36A, RPL36AL, RPL37,
RPL37A, RPL38, RPL39, RPL39L, RPL3L, RPL4, RPL41, RPL5, RPL6, RPL7, RPL7A, RPL7L1, RPL8, RPL9, RPLP0, RPLP1, RPLP2, RPN1, RPN2, RPS10, RPS11, RPS12, RPS13, RPS14, RPS15,
RPS15A, RPS16, RPS17, RPS18, RPS19, RPS2, RPS20, RPS21, RPS23, RPS24, RPS25, RPS27, RPS27A, RPS27L, RPS28, RPS29, RPS3, RPS3A, RPS4X, RPS4Y1, RPS4Y2, RPS5, RPS6, RPS6KA1, RPS6KA2,
RPS6KA3, RPS6KA6, RPS6KB1, RPS6KC1, RPS6KL1, RPS7, RPS8, RPS9, RPSA, RPTOR, RPUSD4, RRAGA, RRAGB, RRAGC, RRAGD, RRAS2, RRBP1, RRM1, RRM2, RRP15, RRP1B, RRS1, RSAD1, RSAD2, RSPH1,
RSPH4A, RSPH9, RSU1, RTCB, RTL10, RTN1, RTN2, RTN3, RTN4, RTN4IP1, RTN4R, RTRAF, RUBCN, RUFY1, RUMY1, RUNDC3A, RUNX1T1, RUNX3, RUSC1, RUSC2, RUVBL1, RXYLT1, RYR1, RYR2, RYR3,
S100A1, S100A12, S100A13, S100A14, S100A16, S100A4, S100A6, S100A7, S100A8, S100A9, S100B, S1PR1, SAA1, SACK1G, SACM1L, SACS, SAE1, SAG, SAMD8, SAMD9L, SAMM50, SAMSN1, SAR1A, SAR1B, SARAF,
SARDH, SARM1, SARS1, SARS2, SART1, SASS6, SAT1, SAV1, SAYSD1, SBF2, SC5D, SCAMP1, SCAMP2, SCAMP3, SCAMP5, SCAP, SCAPER, SCARA3, SCARB1, SCARB2, SCARF1, SCCPDH, SCD, SCD5, SCFD1,
SCG2, SCG3, SCG5, SCGB1A1, SCGB3A2, SCGN, SCIN, SCLT1, SCLY, SCN1A, SCN3B, SCN5A, SCN8A, SCNN1A, SCO1, SCO2, SCOC, SCP2, SCPEP1, SCRIB, SCTR, SCYL1, SCYL2, SCYL3, SDC1,
SDC2, SDC3, SDC4, SDCBP, SDCCAG8, SDF2L1, SDF4, SDHA, SDHAF1, SDHAF2, SDHAF3, SDHAF4, SDHB, SDHC, SDHD, SDR16C5, SDS, SDSL, SEC11A, SEC11C, SEC13, SEC14L1, SEC16A, SEC16B, SEC22A,
SEC22B, SEC22C, SEC23A, SEC23B, SEC23IP, SEC24A, SEC24B, SEC24C, SEC24D, SEC31A, SEC31B, SEC61A1, SEC61A2, SEC61B, SEC61G, SEC62, SEC63, SECISBP2, SECTM1, SEH1L, SEL1L, SELE, SELENBP1, SELENOF, SELENOI,
SELENOK, SELENOM, SELENON, SELENOS, SELP, SEMA3B, SEMA4C, SEMA4F, SEMG1, SEMG2, SENP2, SEPTIN12, SEPTIN2, SEPTIN4, SEPTIN5, SEPTIN6, SEPTIN7, SEPTIN9, SERAC1, SERBP1, SERF2, SERHL2, SERINC1, SERINC3, SERINC5,
SERP1, SERP2, SERPINA1, SERPINA5, SERPINB3, SERPINB6, SERPINB8, SERPINB9, SERPINE1, SERPINE2, SERPINF1, SERPINF2, SERPING1, SERPINH1, SET, SEZ6, SEZ6L, SEZ6L2, SF1, SFI1, SFN, SFRP1, SFTPB, SFTPC, SFTPD,
SFXN1, SFXN2, SFXN3, SFXN4, SFXN5, SGCE, SGIP1, SGK1, SGK2, SGMS1, SGMS2, SGO1, SGO2, SGPL1, SGPP1, SGPP2, SGSH, SGSM1, SGSM3, SH2B1, SH2B2, SH2B3, SH2D2A, SH3BGR, SH3BP4,
SH3BP5, SH3D19, SH3GL1, SH3GL2, SH3GL3, SH3GLB1, SH3KBP1, SH3RF1, SH3TC2, SHANK2, SHARPIN, SHB, SHC1, SHC2, SHC3, SHH, SHISA2, SHISA3, SHISA5, SHMT1, SHMT2, SHOC2, SHOX2, SHQ1, SHROOM2,
SHROOM4, SI, SIAE, SIAH1, SIAH2, SIAH3, SIDT2, SIGMAR1, SIKE1, SIL1, SIPA1, SIRT1, SIRT2, SIRT3, SIRT4, SIRT5, SIX5, SKA1, SKA2, SKAP2, SKIC2, SKIC3, SKIC8, SKIL, SKP1,
SKP2, SLA, SLA2, SLAMF1, SLBP, SLC11A1, SLC11A2, SLC12A3, SLC12A4, SLC15A3, SLC15A4, SLC16A1, SLC16A11, SLC16A13, SLC17A3, SLC17A5, SLC17A6, SLC17A7, SLC17A8, SLC18A1, SLC18A2, SLC18A3, SLC1A4, SLC1A5, SLC1A6,
SLC22A17, SLC22A4, SLC24A5, SLC25A1, SLC25A10, SLC25A11, SLC25A12, SLC25A13, SLC25A14, SLC25A15, SLC25A16, SLC25A17, SLC25A18, SLC25A19, SLC25A2, SLC25A20, SLC25A21, SLC25A22, SLC25A23, SLC25A24, SLC25A25, SLC25A26, SLC25A27, SLC25A28, SLC25A29,
SLC25A3, SLC25A30, SLC25A31, SLC25A32, SLC25A33, SLC25A34, SLC25A35, SLC25A36, SLC25A37, SLC25A38, SLC25A39, SLC25A4, SLC25A40, SLC25A41, SLC25A42, SLC25A43, SLC25A44, SLC25A45, SLC25A46, SLC25A47, SLC25A48, SLC25A5, SLC25A51, SLC25A52, SLC25A53,
SLC25A6, SLC26A11, SLC26A6, SLC26A7, SLC27A1, SLC27A2, SLC27A3, SLC27A4, SLC27A5, SLC28A3, SLC29A3, SLC2A1, SLC2A10, SLC2A12, SLC2A4, SLC2A8, SLC30A1, SLC30A2, SLC30A3, SLC30A4, SLC30A5, SLC30A6, SLC30A7, SLC30A8, SLC31A1,
SLC31A2, SLC32A1, SLC33A1, SLC33A2, SLC34A1, SLC35A1, SLC35A2, SLC35A3, SLC35A4, SLC35A5, SLC35B1, SLC35B2, SLC35B3, SLC35B4, SLC35C1, SLC35D1, SLC35D2, SLC35F6, SLC35G1, SLC35G2, SLC35H1, SLC36A1, SLC36A2, SLC36A3, SLC36A4,
SLC37A4, SLC38A10, SLC38A11, SLC38A9, SLC39A1, SLC39A12, SLC39A13, SLC39A14, SLC39A2, SLC39A4, SLC39A6, SLC39A7, SLC3A1, SLC3A2, SLC40A1, SLC44A1, SLC44A2, SLC45A2, SLC48A1, SLC49A4, SLC4A1, SLC50A1, SLC51A, SLC66A1, SLC66A3,
SLC6A17, SLC6A4, SLC7A11, SLC7A14, SLC7A5, SLC8A1, SLC8A3, SLC8B1, SLC9A1, SLC9A6, SLC9A7, SLC9A8, SLC9A9, SLC9B2, SLIRP, SLIT3, SLMAP, SLN, SMAD1, SMAD2, SMAD3, SMAD4, SMAD5, SMAD6, SMAD7,
SMAD9, SMAGP, SMC1A, SMC2, SMC3, SMC4, SMCP, SMDT1, SMG1, SMG5, SMG6, SMG7, SMG8, SMG9, SMIM14, SMO, SMOX, SMPD1, SMPD3, SMPD4, SMPX, SMS, SMURF1, SMURF2, SMYD2,
SNAP23, SNAP25, SNAP29, SNAP47, SNAP91, SNAPIN, SNCA, SNCAIP, SNCB, SNCG, SND1, SNF8, SNN, SNPH, SNRPB, SNRPD1, SNRPD2, SNRPD3, SNRPE, SNRPF, SNRPG, SNTB2, SNUPN, SNX1, SNX10,
SNX11, SNX12, SNX13, SNX15, SNX16, SNX17, SNX18, SNX19, SNX2, SNX20, SNX21, SNX22, SNX24, SNX25, SNX27, SNX3, SNX30, SNX32, SNX33, SNX4, SNX5, SNX6, SNX7, SNX8, SNX9,
SOAT1, SOAT2, SOCS1, SOCS2, SOCS3, SOD1, SOD2, SOD3, SORBS1, SORBS2, SORBS3, SORD, SORL1, SORT1, SOS1, SOS2, SOST, SOX10, SOX2, SOX4, SP3, SPACA1, SPACA3, SPACA4, SPACA7,
SPACA9, SPAG16, SPAG6, SPAG8, SPAG9, SPARC, SPART, SPAST, SPATA16, SPATA18, SPATA19, SPATA32, SPATA33, SPATA7, SPC24, SPC25, SPCS1, SPCS2, SPCS3, SPDL1, SPEF1, SPEF2, SPESP1, SPG11, SPG21,
SPG7, SPHK1, SPHK2, SPHKAP, SPICE1, SPINK5, SPIRE1, SPIRE2, SPMIP6, SPNS1, SPNS2, SPNS3, SPON1, SPP1, SPPL2A, SPPL2B, SPPL2C, SPPL3, SPR, SPRED2, SPRN, SPRR4, SPRY1, SPRY2, SPRY4,
SPRYD4, SPTA1, SPTAN1, SPTB, SPTBN1, SPTBN2, SPTBN4, SPTBN5, SPTLC1, SPTLC2, SPTLC3, SPTSSA, SPTSSB, SPX, SQLE, SQOR, SQSTM1, SRC, SRCAP, SRD5A1, SRD5A2, SRD5A3, SREBF1, SREBF2, SRFBP1,
SRGAP1, SRGAP2, SRGAP3, SRGN, SRI, SRL, SRM, SRP14, SRP19, SRP54, SRP68, SRP72, SRP9, SRPK1, SRPRA, SRPRB, SRPX, SRRM1, SRXN1, SS18, SSBP1, SSNA1, SSPN, SSR1, SSR2,
SSR3, SSR4, SSX2IP, ST13, ST20, ST3GAL1, ST3GAL2, ST3GAL3, ST3GAL4, ST3GAL5, ST3GAL6, ST6GAL1, ST6GAL2, ST6GALNAC1, ST6GALNAC2, ST6GALNAC3, ST6GALNAC4, ST6GALNAC5, ST6GALNAC6, ST8SIA1, ST8SIA2, ST8SIA3, ST8SIA4, ST8SIA5, ST8SIA6,
STAB1, STAB2, STAC, STAG1, STAG2, STAM, STAM2, STAMBP, STAP1, STAR, STARD10, STARD13, STARD3, STARD3NL, STARD4, STARD5, STARD7, STARD8, STARD9, STAT1, STAT2, STAT3, STAT5A, STAT5B, STAT6,
STAU1, STAU2, STC2, STEAP1, STEAP1B, STEAP2, STEAP3, STEAP4, STIL, STIM1, STIM2, STING1, STIP1, STK11, STK11IP, STK16, STK17B, STK24, STK25, STK26, STK3, STK31, STK33, STK4, STMN1,
STMN2, STMN3, STMN4, STOM, STOML2, STON2, STRADA, STRADB, STRAP, STRN3, STS, STT3A, STT3B, STUB1, STX10, STX11, STX12, STX16, STX17, STX18, STX19, STX1A, STX1B, STX2, STX3,
STX4, STX5, STX6, STX7, STX8, STXBP1, STXBP2, STXBP3, STXBP5, STYX, SUCLA2, SUCLG1, SUCLG2, SUCO, SUFU, SUGCT, SUGT1, SULF1, SULF2, SULT1A1, SULT1A2, SULT1B1, SULT1C2, SULT1C4, SULT1E1,
SULT2A1, SULT2B1, SULT4A1, SUMF1, SUMF2, SUN1, SUN2, SUOX, SUPV3L1, SURF1, SURF4, SV2A, SV2B, SV2C, SVIL, SVIP, SVOP, SYAP1, SYBU, SYCN, SYDE1, SYDE2, SYK, SYN1, SYN2,
SYN3, SYNC, SYNCRIP, SYNDIG1, SYNDIG1L, SYNE1, SYNE2, SYNE3, SYNGR1, SYNGR2, SYNGR3, SYNGR4, SYNJ1, SYNJ2, SYNJ2BP, SYNM, SYNPO2, SYNPO2L, SYNPR, SYNRG, SYP, SYPL1, SYPL2, SYS1, SYT1,
SYT10, SYT11, SYT12, SYT13, SYT17, SYT2, SYT3, SYT4, SYT5, SYT6, SYT7, SYT8, SYT9, SYTL1, SYTL2, SYTL3, SYTL4, SYTL5, SYVN1, SZT2, TAB1, TAB2, TAB3, TACO1, TACSTD2,
TAF10, TAF11, TAF7, TAF8, TAFA1, TAFAZZIN, TAGAP, TALDO1, TAMALIN, TAMM41, TANGO2, TANK, TAOK1, TAOK2, TAP1, TAP2, TAPBP, TAPBPL, TARBP2, TARS1, TARS2, TAS2R16, TAT, TATDN3, TAX1BP1,
TBATA, TBC1D1, TBC1D14, TBC1D15, TBC1D17, TBC1D2, TBC1D20, TBC1D21, TBC1D25, TBC1D4, TBC1D5, TBC1D7, TBK1, TBL2, TBXA2R, TBXAS1, TCAIM, TCAP, TCHP, TCIRG1, TCL1A, TCN2, TCP1, TCP10L3, TCTN1,
TDO2, TDRD1, TDRD5, TDRD6, TDRD7, TDRD9, TDRKH, TEAD1, TEC, TECPR1, TECR, TEFM, TEK, TEKT3, TENM1, TEPSIN, TERF2, TERT, TESK1, TESPA1, TEX101, TEX22, TEX261, TF, TFAM,
TFAP2A, TFB1M, TFB2M, TFF3, TFPI, TFRC, TGFA, TGFB1, TGFB2, TGFB3, TGFBI, TGFBR1, TGFBR2, TGFBR3, TGM2, TGM4, TGOLN2, TGS1, TH, THBS1, THBS2, THBS3, THBS4, THEM4, THEM5,
THG1L, THNSL1, THOC3, THRA, THRSP, THTPA, THY1, TIA1, TIAL1, TIAM1, TIAM2, TICAM1, TIGAR, TIMCC, TIMM10, TIMM10B, TIMM13, TIMM17A, TIMM17B, TIMM21, TIMM22, TIMM23, TIMM44, TIMM50, TIMM8A,
TIMM8B, TIMM9, TIMMDC1, TIMP1, TIMP4, TIPIN, TIRAP, TJAP1, TJP1, TJP2, TK1, TK2, TKFC, TKT, TLCD3B, TLE1, TLE6, TLK2, TLN1, TLR1, TLR3, TLR4, TLR6, TLR7, TLR8,
TLR9, TM6SF1, TM6SF2, TM7SF2, TM9SF1, TM9SF2, TMBIM1, TMBIM4, TMBIM6, TMC6, TMC8, TMCC1, TMCO1, TMED1, TMED10, TMED2, TMED3, TMED4, TMED5, TMED6, TMED9, TMEM100, TMEM106B, TMEM106C, TMEM109,
TMEM11, TMEM115, TMEM117, TMEM119, TMEM126A, TMEM126B, TMEM127, TMEM129, TMEM130, TMEM132A, TMEM135, TMEM138, TMEM143, TMEM147, TMEM14C, TMEM150A, TMEM150B, TMEM150C, TMEM160, TMEM163, TMEM165, TMEM167A, TMEM167B, TMEM168, TMEM174,
TMEM175, TMEM186, TMEM187, TMEM190, TMEM192, TMEM198, TMEM208, TMEM214, TMEM216, TMEM235, TMEM247, TMEM33, TMEM35A, TMEM38A, TMEM38B, TMEM43, TMEM50A, TMEM50B, TMEM59, TMEM59L, TMEM63A, TMEM64, TMEM65, TMEM67, TMEM70,
TMEM74, TMEM79, TMEM8B, TMEM9, TMEM97, TMEM98, TMF1, TMLHE, TMOD1, TMOD2, TMOD3, TMOD4, TMPRSS3, TMSB4X, TMT1A, TMTC1, TMTC2, TMX1, TMX3, TMX4, TNF, TNFAIP1, TNFAIP2, TNFAIP3, TNFRSF1A,
TNFRSF1B, TNFRSF25, TNFSF13, TNFSF13B, TNIK, TNIP2, TNK1, TNK2, TNKS, TNKS2, TNNC1, TNNC2, TNNI1, TNNI2, TNNI3, TNNT1, TNNT2, TNNT3, TNPO1, TNRC18, TNRC6A, TNRC6B, TNRC6C, TOLLIP, TOM1,
TOM1L1, TOMM20, TOMM20L, TOMM22, TOMM34, TOMM40, TOMM40L, TOMM5, TOMM6, TOMM7, TOMM70, TOP1, TOP1MT, TOP2A, TOP2B, TOPAZ1, TOPBP1, TOPORS, TOR1A, TOR1AIP2, TOR1B, TOR2A, TOR3A, TP53, TP53AIP1,
TP53BP2, TP53INP1, TP53INP2, TP53RK, TP63, TP73, TPBG, TPCN1, TPCN2, TPD52, TPD52L1, TPH1, TPH2, TPI1, TPK1, TPM1, TPM2, TPM3, TPM4, TPMT, TPO, TPP1, TPP2, TPPP, TPR,
TPRG1L, TPRKB, TPST1, TPST2, TPT1, TPTE2, TRADD, TRAF2, TRAF3, TRAF4, TRAF5, TRAF6, TRAF7, TRAIP, TRAK1, TRAK2, TRAM1, TRAM1L1, TRAP1, TRAPPC1, TRAPPC10, TRAPPC11, TRAPPC12, TRAPPC2, TRAPPC2L,
TRAPPC3, TRAPPC3L, TRAPPC4, TRAPPC5, TRAPPC6A, TRAPPC6B, TRAPPC8, TRAPPC9, TRDN, TREML1, TREX1, TRH, TRIAP1, TRIB3, TRIM13, TRIM21, TRIM22, TRIM23, TRIM24, TRIM25, TRIM26, TRIM27, TRIM3, TRIM31, TRIM32,
TRIM34, TRIM36, TRIM37, TRIM38, TRIM39, TRIM40, TRIM5, TRIM54, TRIM56, TRIM59, TRIM62, TRIM63, TRIM68, TRIM71, TRIM72, TRIM8, TRIM9, TRIO, TRIP10, TRIP11, TRIP4, TRIQK, TRIT1, TRMT10C, TRMT2B,
TRMT5, TRMT61A, TRMT61B, TRMU, TRNT1, TRPC1, TRPC4, TRPC7, TRPM4, TRPM8, TRPV2, TRPV4, TRRAP, TSC1, TSC2, TSC22D3, TSFM, TSG101, TSHZ3, TSKS, TSN, TSNARE1, TSNAX, TSNAXIP1, TSPAN1,
TSPO, TSPO2, TSPOAP1, TSSK1B, TSSK2, TST, TSTD1, TTBK2, TTC1, TTC19, TTC3, TTC8, TTC9B, TTLL3, TTN, TTPA, TTYH1, TUB, TUBA1A, TUBA1B, TUBA1C, TUBA4A, TUBB, TUBB4A, TUBB4B,
TUBD1, TUBE1, TUBG1, TUBG2, TUBGCP2, TUBGCP3, TUBGCP4, TUBGCP5, TUBGCP6, TUFM, TULP3, TUSC2, TUSC3, TWF1, TWF2, TWNK, TXLNG, TXN, TXN2, TXNDC11, TXNDC12, TXNDC16, TXNDC17, TXNDC2, TXNDC5,
TXNDC8, TXNIP, TXNRD1, TXNRD2, TXNRD3, TYK2, TYMP, TYMS, TYR, TYRO3, TYRP1, TYSND1, UACA, UAP1, UBA1, UBA2, UBA3, UBA5, UBA52, UBA6, UBA7, UBAC1, UBAC2, UBAP1, UBASH3A,
UBB, UBC, UBE2A, UBE2C, UBE2D1, UBE2D2, UBE2D3, UBE2E1, UBE2G2, UBE2J1, UBE2J2, UBE2L6, UBE2M, UBE2N, UBE2Q1, UBE3A, UBIAD1, UBL4A, UBQLN1, UBQLN4, UBR1, UBXN1, UBXN2A, UBXN2B, UBXN4,
UBXN7, UBXN8, UCHL1, UCHL5, UCK1, UCK2, UCMA, UCP1, UCP2, UCP3, UFD1, UFL1, UFSP2, UGCG, UGDH, UGGT1, UGGT2, UGP2, UGT1A1, UGT1A10, UGT1A3, UGT1A4, UGT1A5, UGT1A6, UGT1A7,
UGT1A8, UGT1A9, UGT2B10, UGT2B11, UGT2B15, UGT2B17, UGT2B28, UGT2B4, UGT2B7, UGT3A1, UHMK1, ULBP1, ULK1, ULK2, ULK3, UMOD, UMPS, UNC119, UNC119B, UNC13B, UNC13D, UNC45A, UNC45B, UNC50, UNC93B1,
UNG, UPB1, UPF1, UPF2, UPF3A, UPF3B, UPK1A, UPK2, UPK3A, UPP1, UPP2, UQCC1, UQCC2, UQCC3, UQCC5, UQCR10, UQCR11, UQCRB, UQCRC1, UQCRC2, UQCRFS1, UQCRH, UQCRQ, URAD, URI1,
URM1, UROC1, UROD, UROS, USE1, USH1C, USH1G, USO1, USP10, USP13, USP14, USP17L1, USP17L10, USP17L11, USP17L12, USP17L13, USP17L17, USP17L18, USP17L19, USP17L2, USP17L20, USP17L21, USP17L22, USP17L3, USP17L4,
USP17L5, USP17L7, USP17L8, USP18, USP19, USP2, USP20, USP30, USP32, USP33, USP34, USP4, USP48, USP5, USP6, USP6NL, USP7, USP8, USP9X, UST, UTS2R, UVRAG, UXS1, UXT, VAC14,
VAMP1, VAMP2, VAMP3, VAMP4, VAMP5, VAMP7, VAMP8, VANGL2, VAPA, VAPB, VARS1, VARS2, VASH1, VASN, VASP, VAT1, VAV1, VAV2, VAV3, VCAM1, VCAN, VCL, VCP, VCPIP1, VDAC1,
VDAC2, VDAC3, VEGFA, VEGFB, VEGFC, VEGFD, VEZT, VGF, VHL, VIM, VIPAS39, VKORC1, VKORC1L1, VMA21, VMA22, VMP1, VOPP1, VPREB3, VPS11, VPS13A, VPS16, VPS18, VPS25, VPS26A, VPS26B,
VPS26C, VPS28, VPS29, VPS33A, VPS33B, VPS35, VPS35L, VPS36, VPS37A, VPS37B, VPS37C, VPS37D, VPS39, VPS41, VPS45, VPS4A, VPS4B, VPS51, VPS52, VPS53, VPS54, VRK1, VRK2, VTA1, VTI1A,
VTI1B, VWA8, VWF, WAPL, WARS1, WARS2, WAS, WASF1, WASF2, WASHC1, WASHC2A, WASHC2C, WASHC3, WASHC4, WASHC5, WASL, WBP2NL, WDFY1, WDFY3, WDPCP, WDR1, WDR11, WDR35, WDR41, WDR44,
WDR45, WDR45B, WDR48, WDR77, WDTC1, WFS1, WHAMM, WIPF1, WIPF2, WIPF3, WIPI1, WIPI2, WLS, WNT1, WNT3, WNT3A, WNT4, WNT5A, WNT5B, WNT6, WNT7A, WNT7B, WRNIP1, WTAP, WTIP,
WWC1, WWC2, WWC3, WWOX, WWP1, WWTR1, XAF1, XBP1, XDH, XIAP, XIRP2, XPA, XPNPEP1, XPNPEP3, XPO1, XPO5, XPR1, XRCC3, XRCC4, XRCC5, XRCC6, XRN1, XXYLT1, XYLT1, XYLT2,
YAP1, YARS1, YARS2, YBEY, YBX1, YBX3, YES1, YIF1A, YIPF1, YIPF2, YIPF3, YIPF4, YIPF5, YIPF6, YIPF7, YKT6, YME1L1, YRDC, YTHDC2, YTHDF2, YWHAB, YWHAE, YWHAG, YWHAH, YWHAQ,
YWHAZ, ZAP70, ZBED3, ZBP1, ZBTB16, ZC3H12D, ZC3HAV1, ZDHHC1, ZDHHC11, ZDHHC12, ZDHHC13, ZDHHC14, ZDHHC15, ZDHHC16, ZDHHC17, ZDHHC18, ZDHHC19, ZDHHC2, ZDHHC21, ZDHHC22, ZDHHC3, ZDHHC4, ZDHHC6, ZDHHC7, ZDHHC8,
ZDHHC9, ZFAND2B, ZFAT, ZFHX3, ZFP36, ZFP36L1, ZFPL1, ZFTRAF1, ZFYVE1, ZFYVE16, ZFYVE21, ZFYVE26, ZFYVE27, ZFYVE28, ZFYVE9, ZG16, ZMIZ2, ZMPSTE24, ZMYM2, ZMYND10, ZNF106, ZNF148, ZNF202, ZNF35, ZNF622,
ZNF675, ZNRF1, ZNRF2, ZP1, ZP2, ZP3, ZPBP, ZPBP2, ZPR1, ZW10, ZWILCH, ZWINT

Link: http://amigo.geneontology.org/amigo/term/GO:0044444
